# histone H1-4S35 kinase activity

Organism: Sus scrofa
Source: Gene Ontology annotations
Aspect: molecular function
Evidence codes: ISS sequence or structural similarity

Catalysis of the reaction: histone H1-4-serine (position 35) + ATP = histone H1-4-phosphoserine (position 35) + ADP.

Genes annotated directly (1):
- PRKACA (protein kinase cAMP-activated catalytic subunit alpha): enables, ISS

Identifier: GO:0140198
Parent terms: is a protein serine/threonine kinase activity; is a histone H1 kinase activity
